# pronephric glomerular capsule epithelium

Organism: Danio rerio
Source: Alliance of Genome Resources curated wild-type expression
Aspect: zebrafish anatomy

Simple squamous epithelium that lines the capsule of the pronephric glomerulus.

Genes expressed here (1):
- pals1a (protein associated with LIN7 1, MAGUK p55 family member a): (Larval:Protruding-mouth, immunohistochemistry) PMID:23027442

Identifier: ZFA:0005311
Synonyms: pronephric parietal epithelial layer
Parent terms: is a anatomical entity; is a simple squamous epithelium; part of pronephric glomerular capsule
